Pulmonary Surfactant-Associated Protein D
Homo sapiens, Enrichr library PhenGenI Association 2021

Set type: genes mapped to variants associated with a trait
Resource: https://www.ncbi.nlm.nih.gov/gap/phegeni

Genes (14):
ZDHHC20P2, ANXA11, ZNRF2P3, ATP2C2, HLA-C, C1DP3, RPL22P18, C1DP2, MBL1P, SFTPD, PSORS1C1, FGFR3P1, TMEM254, PSORS1C2
